AGXT2 (Homo sapiens): relations recorded in curated interaction databases

AGXT2 interacts with ALDOB (BioGRID) [PMID 21988832]; CTBP2 (BioGRID) [PMID 30585266]; CYP2E1 (BioGRID) [PMID 21988832]; HNF4A (BIND) [PMID 14988562]; MOV10L1 (BioGRID) [PMID 33961781].